Transcription factor: ZNF827 (zinc finger protein 827)
Species: Homo sapiens
Database: ChEA3 tissue library, pancreas
Content: genes co-expressed with the factor in samples of this tissue

Co-expressed genes (300):
BAZ2B, BPTF, PRRC2C, VPS13B, AC004824.1, AC004824.2, SETD5, AC009060.1, FAM193A, NKTR, AC093826.1, RBM25, BOD1L1, AC005086.2, DCAF5, CDC42BPA, NECTIN4-AS1, PPP1R13B, RP11-384K6.6, CTD-2583A14.11, OR4A14P, CTB-159G17.3, RP11-526A4.1, CHD7, AKAP9,
TBC1D8B, CEACAM19, ARID4A, MTATP6P1, MT-ND4L, ATP9B, BRD10, SPDYE5, SPDYE16, CCDC191, RP11-419C5.2, PCGF3, RAB11FIP1P1, AC023283.1, TCF25, BRD4, SPEN, ANKRD11, LRRC37A2, RP11-1G11.2, ADAMTSL3, NPIPB3, AC005077.8, RP5-1041C10.3, SRRM1,
ZNF154, LRRFIP1, PNN, RP11-792A8.1, RNPC3, BLOC1S6, AC092933.4, GOLGB1, FNBP4, NPIPA7, POGZ, AC141586.5, AL023875.1, TMC4, RP11-616K22.1, SPDYE1, NPIPB5, ZNF609, GPATCH8, GCC2, KMT2A, CHD2, USP42, CFAP44, ZFC3H1,
NANOGP5, ATP6V0E1P2, RP11-274B21.2, WFDC11, ZNF814, TMEM106A, GTF2IP20, AC131263.1, MAB21L3, CCDC146, NPIPB15, CHD3, CEACAM1, ZNF552, NRDE2, TSHZ2, UBE2Q2P1, KLF3P1, NCOR1, AC009977.1, RP11-1277A3.2, ATXN2, SPDYE2, GOLGA4, AL691477.1,
PROSER3, RSF1, ZSCAN30, RP11-496D1.2, LINC01347, GTF2IP12, RP11-206L10.2, CBFA2T2, AC090154.1, SRSF11, PHIP, ANKHD1, GOLGA6L5P, ANKRD36B, RP11-454F8.2, OFD1, SZT2, NSRP1, BTBD19, LUC7L3, MGRN1, CATSPER2, SLC71A3P, DNASE1, BICRA,
RP11-536C10.3, MT-ND6, BMS1P1, LUC7L, CHKB, MPHOSPH8, SMARCC2, ZNF789, POU2F1, C3orf62, RBM41, SPDYE10, ZC3H13, R3HDM2, LRCH3, UBE2V1P1, IDUA, DMTF1, RP11-155N3.4, PLEKHA5, NPIPB4, PGM5P2, WASH3P, FAM157A, RABL2B,
RPL7L1P12, SIDT1, NEMF, LRRC37A3, PHF12, AKAP13, SPACA6, KIAA1217, ECHDC2, MIPOL1, RP11-231C14.4, REL, SLFN12L, DENND6B, DGKA, CCDC57, KANSL1, KMT2E, GRIPAP1, ZNF587, WASH7P, SYT15, ANKS3, AC073657.1, SFSWAP,
RP11-83A24.1, CHD6, CNKSR1, SCAPER, BDP1, NIPBL, AGAP6, AGAP5, COG7, RP11-347C12.1, TTLL3, ARID4B, POLR2J3, TMEM198B, PHB1P19, PCDHGA8, KIAA1328, EP400P1, RP11-253I19.4, PCNT, ZNF785, NEIL1, RP11-484D2.3, CABP4, MYO5C,
TRIP11, CLASRP, PRDM2, SERBP1P3, MSH5, MT-ND5, CD163, AL354828.2, RP11-44D5.1, CYP3A5, MTND2P28, PHYKPL, RP11-330M2.3, PRKRIP1, DYNC2I1, CEP290, TRIM22, AL596220.1, CDK11A, SCAND2P, MAGI3, AC009961.5, KAT6B, BCLAF3, ZBTB7A,
GSG1, REC8, AC004953.1, PA2G4P4, PCSK7, RP3-449O17.1, SPDYE3, SRRM2, KMT5C, CCDC200, IRF3, ACIN1, LA16C-431H6.6, RBM5, RBBP6, MZF1, ANKDD1A, PPP1R10, AC007347.1, NOL4L, KCNC4, HOOK2, FAM193B, PRSS48, UPF3A,
RABL6, RP11-749H20.3, CCDC198, ZNF618, TRIM52, RGL3, SLC25A29, GOLGA8B, MNT, DIP2A, AGAP4, SPINK9, RPGR, EHMT1, KLF7, TBC1D17, CRACR2B, TTLL10, PHACTR4, REV3L, HSH2D, RP11-201O14.1, CLUHP3, MPV17L, MYO18A,
CCDC186, RPAP2, RPL5P4, SPRED3, CYP2C9, NOXA1, KMT2C, ZNF233, PRPF38B, CRIPAK, NBPF11, ORC4, IGHEP2, CFLAR, LY6G5B, RP11-274B21.1, RABL2A, ENOSF1, WASH6P, PIK3C2B, PRKD2, RPSAP36, PNKP, TTC21A, CDK18
